Structure: prothoracic trochanter
Species: Drosophila melanogaster
Database: Alliance of Genome Resources curated wild-type expression
Description: Segment of the prothoracic leg. Proximally, it articulates with the coxa and distally with the femur.
Identifier: FBbt:00004666
Synonyms: T1 trochanter
Parent terms: is a trochanter; part of prothoracic leg
Child terms with annotated genes: hair plate of prothoracic trochanter (1)

Genes expressed here (1):
- fkh (fork head): (third instar larval stage, in situ reporter) PMID:10398683

Further genes annotated to more specific terms (1):
- smid (smallminded)
